# SUP-HD1

Organism: Homo sapiens
Source: Harmonizome dataset COSMIC Cell Line Gene Mutation Profiles
Set type: cell line
Association: gene-cell line associations by mutation of gene in cell line
Measurement: gene mutation by data aggregation

cell line derived from haematopoietic_and_lymphoid_tissue (Cancer Cell Line Encyclopedia)

Genes (2066):
PTEN, IRAG1, BTBD8, KRT78, SYCP1, TJP2, ST6GAL1, ETV2, FIBP, ALKBH4, LRRK2, LLGL2, DICER1, LMOD1, FOXRED2, MAML1, DMD, VAC14, OR51H1, ELF3, MPHOSPH6, SIN3B, E2F6, OR10Z1, IL18R1,
OR4C5, ITGAM, INPP5E, XPO6, PTPN7, RIF1, VPS29, LAMA1, GABRA5, ATP10B, VPS13C, GOLGB1, NDRG3, ZSWIM3, EIF4G1, ROBO1, ZNF318, PDZD7, WDR90, PDS5A, RGS16, ZNF407, DNAH11, YEATS2, CPNE7,
JPH1, NOS1AP, GLI2, KIAA0930, SYTL4, C3, FLYWCH1, MAMLD1, PTOV1, GNE, SPIN4, TRIM65, GTPBP2, TNNT2, XPR1, JAK3, MAOB, DNAJB5, SHC1, PARP4, SOAT2, BATF3, TMEM207, PARP1, ASCC2,
PLA2G15, FOXN3, DNMT3A, SGSM1, HHIPL1, ADGRV1, JCAD, PLCB4, GCN1, SPRTN, TNFRSF12A, RASIP1, MAGI3, ARHGEF35, CPS1, ITM2C, CASR, LIMD2, ABCC5, MPPED1, IZUMO3, PHIP, CERT1, OR8H3, MORF4L1,
SDR16C5, FKBPL, MAP1B, KRTAP12-1, STAB2, NXPH4, MICAL2, MORN1, ARID2, ADD3, MAP4, ZBTB39, TRRAP, MTPN, MTF2, FGD3, NLRP12, BBS10, SMARCA2, KDM4C, ELAPOR1, OR12D2, LZTR1, SAGE1, PKD1L1,
PCBP2, ONECUT2, ACOX2, TM4SF1, MEGF8, MFAP4, NOTCH4, COL26A1, ZNF511, SCN8A, RAD51B, CALN1, WWC3, VWCE, LGR6, EIF2B5, NCKIPSD, CPNE9, PTPRB, CNDP1, XPO1, DPYSL4, POLR3B, ADAMTS9, MAP4K2,
MINDY2, WDTC1, USF3, TMCC1, CAPNS1, TLN1, ZNF81, AKAP13, PEAR1, CTPS1, BAIAP3, UBR1, RRAGA, BPIFC, SLF1, DOCK10, LRP1B, RFX4, DENND4B, IRF8, RCOR1, MYL7, DNMT3B, CHUK, TET3,
PCDHA5, CFAP58, ACLY, GPALPP1, ARHGEF6, SLAMF6, MED24, KIAA1614, ZNF26, CT47B1, DCUN1D1, MTMR11, ZFX, WNT6, TBC1D10B, DNAJB8, PLA2G3, NINL, TEX30, RNF123, MICALL2, DOCK8, CSNK1A1, POLR1B, CADM2,
KDM1A, AP3B2, MAZ, NT5C1A, ASH1L, TPCN1, IGFN1, CCDC54, NAV2, APPL1, UBE2D2, KDM2A, KIAA0586, PLA2G4A, DOP1B, GNRH1, PRKCD, PPP4R4, PTPRN, ARHGAP5, RAPGEF4, PCYT1B, AGL, GABRR2, GIMAP8,
ZFHX3, USP24, ADHFE1, CEP152, SYNJ2, ERMN, DEPDC5, CREG2, PDCD11, DLG4, BTG1, FEN1, CSRP2, ZNF484, RALGDS, RAD17, PLXNB3, PCDH9, CYP2J2, CYP3A43, ANO6, PRR14, ABCB11, BPTF, RAB11FIP1,
TEK, TP73, CEP89, ACACA, FBXO24, TBL1XR1, PHOX2B, NOL10, ATP5F1A, CCDC88A, NLRP11, STXBP5, NTF4, HDHD5, HOXA7, CEBPG, TSEN54, UNC93A, DTNA, CLCC1, BCCIP, PCDHGB3, TCEAL5, PARP10, CALHM5,
COQ6, BCLAF1, NDUFA10, PLD2, DCST1, ABCF2, CCN3, LOXL4, SALL4, SS18L1, PEX6, PPP1R16B, MON2, OSBPL2, COL11A1, DNALI1, SGF29, MVB12A, ATP8B1, TXNIP, STAT1, PTGS2, KRTAP10-1, SCN9A, ZNF644,
SMOC2, C4BPA, CEBPZ, SRSF1, LRRFIP1, MAML3, TTC6, FOXM1, CIBAR1, ZNF875, EHBP1L1, SEC14L4, KCNJ10, THOP1, ZNF585B, SPTAN1, SLC7A13, SACS, VDAC1, PPP1CA, TAOK2, ZMYND11, SREBF1, ST6GALNAC6, EP300,
CACNA2D3, CRYBG3, CACNA2D4, MAGI2, KCTD7, TBC1D9, ADAMTS6, CDK12, MEA1, GGA3, TRMT5, PBXIP1, CRIM1, ACKR5, CTSW, FCN3, KRT12, PKHD1L1, AKT2, WDR59, CCDC88B, ZSCAN30, ASGR1, FBXO31, DOCK6,
ZNF624, ANKRD26, USP25, SLC22A20P, TCF12, GEM, CLIP1, RAPGEF1, NPHP4, RRP15, MYH9, GLB1L, EEF1D, MYO18A, HS2ST1, FAHD2A, CLN5, POLR1A, ALOXE3, TANC1, IL6R, ZNF841, CTDP1, ICAM5, HLA-B,
KCNC4, BNC1, MAPKAPK2, CHRNA1, HSD17B8, ELAVL2, MUC2, CNTN3, CGREF1, NLGN1, ZNF75D, PTPRF, CHRNA10, ZNF397, H1-4, DDB1, SEC23A, CCPG1, NBAS, TANC2, GBP5, AGFG2, SBNO1, ARHGEF25, ASAP2,
JAG2, RFX2, ZFP1, DNAJB11, CHSY1, BTG2, CLEC14A, MTMR7, KDM5A, BAP1, CDH5, WDR55, PPP2CB, PLEKHA8, WDR45B, POLR2B, PEX5L, PRKAA2, GALNT2, CACNA1G, CNGA4, ASCC3, NCK2, SIPA1, DPH3P1,
DSE, ATP6V1E2, PCDHGB2, SAMD9, CDAN1, SLC25A23, TLX1, DPYS, ABI3BP, ZNF836, GREB1, VLDLR, HESX1, CMYA5, ADPRH, NDST3, NPRL3, VIT, FRYL, CDCA4, DRC10, RBP7, SCAI, GFM1, IFIT5,
NAPEPLD, ZNF200, STRIP1, SPECC1, ALS2, PARP14, MIDN, SVEP1, SPG11, SPIRE1, QTMAN, SEC16A, MAP3K2, LRRK1, CELSR3, ABRAXAS2, MTCH1, SRSF11, SMC4, ABCA6, MAPK15, ANKRD13D, OSBPL1A, CYP1A2, OR4A5,
HNRNPUL2, LHCGR, MTHFD1, KCND2, GIGYF1, CTSE, CD109, PHLPP1, RALGAPA1, TRAF1, HAL, BAHD1, TTLL3, ABLIM3, FAM174B, HOXA2, SULF2, PLEC, SNX5, KDR, TRMT13, SELP, ZNF415, SPAG5, IRF3,
ZNF544, PTPRS, GPC4, TTC29, PPRC1, ADCY1, HYDIN, PER1, ZNF462, SIGIRR, KIF16B, TSSK1B, CTC1, ELAPOR2, COL10A1, AMH, SURF6, IQGAP2, STRAP, ADAM2, ANKRD12, TMEM225, IRS1, CRACD, TOMM40L,
DNAH12, P2RY11, GOLGA6B, DST, CACNA1C, NFXL1, PASK, ANKEF1, LAPTM4A, ABCF1, CYP2A6, GH2, TCP10L3, ZBTB1, LRRD1, ARHGAP32, ATP8A2, LRRN3, IFT80, HELZ2, TRMT10A, CHRNA6, GRID1, KIR2DS4, ITGAE,
SIRPG, ZNF667, SECISBP2L, AFF4, CNGA3, CSNK1E, POM121L2, FASTKD4, RNF168, OR2A5, TAF1C, PSME4, C2CD5, GLIS3, TKT, STRN3, CD83, POU5F2, KATNA1, NACA, ZFP91, SLC7A11, STIM1, ADGRE3, GRB10,
DSCAM, PDE10A, DCAF4L1, MYRIP, TDH, ADAMTS10, MTERF4, STAU2, FEM1A, MMP28, BSN, TAGAP, CEP57L1, KRT77, BBS2, LEFTY1, ACSS1, RPLP2, TMSB4X, AFAP1L1, ZNF780A, SCAF11, PRDM1, SACK1H, ZNF419,
RBM27, CD74, ZCCHC8, DUSP16, RP1, NUP98, LAMA3, GCNT2P1, IGFBP5, TGM7, NCAPH, MUC5B, UNC13B, TRIM13, SCAP, KIF20A, FBXO16, TEKT2, ANKFY1, PRODH, FCN1, GPRIN2, KIF21A, CYP2A7, SNPH,
SPATA13, IPCEF1, FANCD2, CENPF, PBRM1, NCOA2, SEMG1, TRPV5, CASKIN1, PLP2, SHCBP1L, ITPRID2, EFEMP1, FUT2, SDCBP2, ZNF215, ZNF583, SLC12A8, RNF213, CERS4, OR52W1, DCAF5, ADGRL1, PARP12, MYO3A,
NR1H4, MORC3, TNRC6A, FRMD4A, UGT1A3, CTSK, VAV2, ARID3B, MMACHC, SRSF2, ADAMTS17, SLC2A7, XIRP2, NEFM, TRIM64B, USP36, TBXAS1, ZFYVE16, ARHGEF40, CDC42BPA, OSBPL3, AP3M1, ETFA, TMT1A, CGN,
RGS4, INSL4, H1-1, ANKRD18B, TM4SF5, VPS4B, PNOC, CD1C, FNIP2, PRPF39, ERBB3, KRTAP5-2, SLC14A2, NCBP1, WWP2, KANSL1, MTIF2, RGS14, IGSF9B, SLC5A8, KEAP1, SFXN3, USP44, CYP2B6, RAB7A,
APAF1, COL17A1, MRGPRX1, CCDC57, CPEB4, MST1, CACNA1S, SERINC3, SYNE2, SCN10A, FLVCR2, ZNF827, IGSF10, KIF6, SLC1A3, TRHDE, KIF5A, PKD2L1, PCM1, EEIG1, APOB, SETX, PWWP2B, FGF22, WTIP,
RASGEF1B, ENPP1, RHOBTB2, PLEKHA6, LRBA, FYCO1, XDH, NWD2, KRTAP5-1, SOS2, PIAS2, FGF23, GRM7, GIMAP7, RNPEP, HTR2C, NFKBIZ, FMR1, BTF3, TOP2B, COASY, SLC6A17, SUCLG2, TENM2, SLC4A10,
ATXN2L, CSPG4, PEAK1, SLC13A5, KLHDC7A, KLF16, AREL1, DCST2, LTB, MCM2, HSP90AB1, ADCY9, DUOX1, CDK7, ELP5, KDM8, NUDT5, MYH15, GALNT6, MACF1, TUT4, SHE, SLC24A3, RARRES1, TEX15,
SLCO2A1, TIPIN, HOMER1, SMTN, ERP27, PCLO, POLR3E, ELOF1, FUT8, KIAA1671, ADCY2, TONSL, RPH3AL, ZNF763, CES3, OPRK1, CDCA8, ZSCAN12, KNDC1, IKZF2, ZNF547, SLC20A1, MTHFD1L, LRP1, UBN2,
MYEF2, TLE6, NARF, ARHGAP45, EPB41L3, RARRES2, LRRC7, OR51I2, DGKB, ZNF721, SLC39A4, TGS1, TACC2, PLPPR2, OXCT1, OR12D3, FAM135B, DENND2B, MAGEB16, PRRG3, ADIPOQ, C6, TMC3, CHKA, CSMD2,
WDR19, NIN, SLC12A1, OR4K5, TRAPPC8, PPP1R10, MYO16, ZNF479, USP49, METTL9, MAPKAP1, RBM26, ADORA2B, RPL32P3, RPL4, GRK5, RPTOR, SORBS1, KDM3B, GRM4, CST1, DHTKD1, NEK2, ZNF565, IGF1R,
PAK2, RGPD8, METTL13, MSH2, TAF1, FOXP1, AHI1, TFDP1, UACA, ARHGAP28, HLA-C, TRIM39, TDRD12, PCDHA1, CD80, ELF4, CDRT4, SLC41A1, GLYATL2, SLC14A1, CUL4A, FAM111B, EGFL7, OR2T33, ZNF483,
WIZ, COL4A5, TCIRG1, MTMR1, ETAA1, SLC26A7, FXR2, TNFAIP3, TRIM23, PSMD2, DHX37, TTC12, PCDHB3, MPDZ, CDC23, NIPBL, FCGR3A, SULF1, MARS2, CEP126, CTNND1, ITPRID1, TSC1, BRPF3, TET1,
PRMT1, LHX5, XYLT1, SH3BP4, PRPF3, OSBPL11, TAF3, TGM4, PUF60, OR6C75, CYP11B2, IFNA4, PPM1E, TBCK, ZNF788P, PSMD1, LCE2A, RASAL1, RABGGTA, NRSN2, SLC26A8, FN1, NTN4, TTI1, TRAF3IP2,
RUFY1, ENPP7, PTPRJ, DCLRE1C, HPR, H1-7, EGFR, FBXL17, ZNF430, KSR1, EPPK1, RHBDF2, CRAMP1, MANEA, HSPBAP1, TBCCD1, MYBL1, PARD3, DPYD, SEC61A1, MAPK7, GPC1, CFAP73, H2AC12, MCCC1,
LMAN1L, PPAN-P2RY11, ZNF725P, CDK5RAP2, LRRC23, NLK, RBM43, MYO7A, STAT6, ZFYVE26, CDH23, ZNF106, ASXL3, ZC2HC1A, CAVIN1, OR4M2, TNMD, OBSCN, TRIM5, TBC1D1, ZFP36, EIF3C, TMEM92, ASB17, VCAN,
NEU4, TMEM214, ZP3, WIPI2, PDZD4, KATNIP, HIVEP3, FBN2, CAVIN4, DMGDH, CAND1, MTBP, COL12A1, CEP290, MOCS3, FHOD1, YOD1, RUSC1, BICDL1, SLC1A6, MTMR4, TDRD1, BPIFB6, DNAJA1, ARHGEF18,
ULK1, HLA-F, HUS1, SIGLEC8, DCAF15, AFF2, A2ML1, DCAF12L1, TBX5, HERC2, KRTAP10-11, CLDN16, FLNB, RYR1, CLASP1, ECM2, ITPKB, PTPN23, CCT3, SPPL2C, PAPPA, SIMC1, ZNF528, CALR, KIF19,
LAMTOR3, PUM2, SPEG, S100A4, FAM171B, ATG2B, TRIM47, RNGTT, POLD1, CREBBP, SNAPC2, DUXA, MOG, COQ5, DDX19B, ZNF750, LTBP2, SRP68, CALD1, SLC6A11, ADCY10, FAT2, ATAT1, BIVM, GAR1,
C2CD3, DDX59, PIGA, HLA-DQB1, SLC38A4, TTBK2, IL33R, SAMD4B, KIT, NIPAL1, FREM2, URB1, UPF3B, ADGRL4, USH2A, SET, ID1, WDR1, PCDHB14, TBC1D8B, EYS, NOTCH2NLA, SCML2, GAREM1, FMNL3,
RIMBP2, INPP5F, DISC1, DNMT1, SCN2A, CSH2, SFRP2, ZNF804B, MZF1, RGPD4, OR4D9, HELZ, RMND5B, OR6B2, PPFIA4, IMPG2, JAK2, MYO15A, PPIP5K2, PPL, PLEKHG4B, ARHGAP42, TUBD1, FANCF, ANKRD17,
SPTLC1, TACC3, TOGARAM2, LY6G6E, KANSL3, FKBP15, CDH18, FILIP1L, ERICH6, TSPAN4, DSP, PI4KA, COL7A1, CCDC144A, TRMT61B, GAB2, ORAI1, OR52I1, ZNFX1, HDAC7, PLCB3, AHSP, TESK2, ADGRL3, SCRG1,
CAD, OGA, SFRP4, ATXN7L3, INF2, DHX36, POLRMT, ANKS1B, CBLN2, IBTK, CDK3, RGMB, THSD7A, TECPR1, MAST3, DNASE2, LARP7, ZNF256, ABCA12, GDAP2, SLC33A1, FOXJ2, ASPDH, GNPAT, SH3BP5,
PGM2, IMPDH1, LRP2, ANAPC1, ARHGEF4, MUC5AC, USP34, SPAG8, EMB, FUT6, TSNARE1, SPOCD1, TACC1, DNAI2, LRRC42, RAD51D, RNF139, PDE3A, ARHGAP17, SOAT1, TAF5L, CUL9, CIAO1, METTL8, NUP188,
CERCAM, AP1G2, ANGPTL4, NUP160, GGA1, ACTR10, NAV1, P3H3, LONP1, SAP30BP, CCDC158, SLC22A2, TRIM49B, FAH, CFAP91, NSUN5, TPD52L3, ZGPAT, PDGFRB, ATP4A, GLIS1, TXNDC11, CCDC8, GPR135, ITGAD,
KBTBD7, USP54, AICDA, FANCM, IGSF3, DUS2, GPBP1, IGLON5, DHRS13, EID2, KCNU1, MFSD2A, INPP4A, AOC3, XPO7, EXOC4, MPL, RC3H1, GALNT13, LMTK3, BLNK, EVX1, HEATR4, EP400, MED22,
SULT1E1, ZBTB11, CHMP3, UGT1A7, MIR3654, SIGLEC16, ZC3H13, NCOA1, STK40, HK2, ISL2, PAPOLB, PLD1, PFKP, CD163L1, SFXN4, DOCK7, CRYBB1, MAPT, AFF1, GOLGA1, PAPPA2, FARP1, KANK1, CNIH3,
FRMPD1, AMOTL2, HCFC2, RGPD6, LIM2, TPTE2, PPFIA1, LGALS3, UNC5C, VIM, PRPS1L1, PDZD8, OR52B6, INTS1, ZNF197, ZFP91-CNTF, CLSTN3, HLA-A, NRIP1, CACNA1H, SDS, PIGT, ACTB, APPBP2, ZNF217,
ZNF282, LY9, MSH3, HFM1, SYNRG, ZFPM2, ALPK1, GRID2, IQUB, SPAG17, ZMYM5, WDR76, SOX6, CIAO3, MSANTD4, FAM114A2, NPC1, NDRG1, IL34, MXRA5, TMEM130, PRDM11, ESAM, MEF2C, DTX1,
ADAMTS19, NLGN2, SLC24A2, IARS2, MAN2B2, UBE2O, WDR75, PTPRC, FOLR2, ANXA4, RPS6KL1, TREM1, RIMS2, GPR37, PDE4D, IKZF1, DLG5, VPS8, PIK3C2B, CENPE, PACS2, PTGES2, NPTX1, TXNRD3, FAP,
AIRE, ACTG1, PAK1IP1, ZNF571, HACL2, PIGO, ST8SIA5, SPON2, GUSB, SPEF2, FCGR2B, PCDHGA10, ZNF710, CNKSR2, EPC2, PLD3, PRRC2A, HS3ST3B1, HCCS, IL20RA, ENC1, SLC12A6, PLXND1, GPAA1, HERC1,
SMUG1, RIN3, ANKRD22, FUNDC2P1, JAKMIP2, LZTS2, MMP19, ELFN1, GAB4, MTMR3, DIAPH1, GON4L, ASIC2, CBX4, TUBGCP5, RORC, SYTL2, HAP1, TMEM53, ENPP5, NLRC5, MKRN3, GNA13, PAPSS1, CAND2,
ZNF418, SGK3, PCDHA11, TAS2R30, GLUL, ITGA10, TNRC18, RNF167, EID1, LYN, SMARCD3, DYNC1H1, BAIAP2, TMEM94, SLC4A3, ACADL, TLNRD1, PHF21A, ZAP70, PPP1R37, CD320, PLXNA4, TLCD1, ADD2, APRT,
THRSP, COL2A1, ZNF451, MAGEC3, FOXP3, ZNF669, DOCK3, PKP1, CABIN1, ADCY8, RTN2, REG1B, SETBP1, KRT85, FBLN7, GTF3C4, EFEMP2, F7, PRRC2B, BCAN, ENTREP3, LRIG1, DTHD1, GLYCTK, MYO5A,
CRIP3, DHX8, CISH, LYST, UNC13D, C2CD4B, DLGAP5, AKAP9, RAB27B, ITGB1, TH, TTBK1, AXDND1, KAT14, FUCA2, POLR1E, UBE3A, ROR2, RERGL, GNB2, GJB7, PIK3C2A, ANKIB1, TMEM132A, COBL,
PPP1R12B, CHST10, TMPRSS5, BRAP, RB1CC1, RIMS3, VPS26C, NPW, KRT8P11, FAT4, CSF2RB, PCDHB5, RYR3, MANBA, BNC2, CENPI, FEM1C, SHTN1, TRPM2, ZC3H11A, FABP12, ZZEF1, SLC71A1, SLC5A2, MUC16,
AP1M2, ABCA1, CNOT3, GFRA1, NUSAP1, HSD17B1, ZNF594, MTPAP, NEDD4, SRRT, IL1R2, IGF2R, WNK3, ACTN1, TUBA3D, TDRD7, LRFN5, ZNF208, ATP7B, SEMG2, DDR2, ST3GAL4, KIRREL2, TAPBPL, ITIH3,
KIF1A, NUMA1, LRRC66, MEIS3, TMEM62, ARHGAP35, ECHDC2, FFAR3, RNMT, APOOL, COLGALT2, OTUD5, TRAF3IP3, SLC18A2, MMRN2, ZNF628, TCERG1, INPP5D, DEPDC1, SSC5D, ARHGAP29, LMCD1, MET, ALOX12, TIA1,
MYH2, ART3, PRP4K, EDEM3, LYSMD3, KRTAP13-3, ANKDD1A, ZNF584, NMUR2, SLC46A1, PCDHA12, LEKR1, ZNF264, XPA, HNRNPC, STOX2, SP2, SNX22, SUPT16H, SYNJ2BP, DLEC1, BRPF1, GRK1, OR4C16, CAGE1,
PPIG, ANKRD13A, CACNA1B, TMTC2, GBP7, PTCHD1, KRT13, AMOT, KIF26A, UBQLNL, MIXL1, LEO1, CST5, LBP, PLCE1, NNT, C5AR1, CCDC87, CASP14, BIN1, CLK1, RAI1, OXTR, SH3GL3, ESPL1,
SERTAD3, MORC1, KRTCAP2, UTP18, SLC29A1, SNX24, FRMD4B, RO60, CDC37L1, OMA1, SPTB, GIMAP2, PCNX2, RAB38, DCHS1, KRT83, DOCK1, RING1, LONP2, ESM1, SLC25A42, GDF7, AMBRA1, DMP1, FER1L6,
SLC16A14, PRR14L, CCSER1, SEC16B, KLF1, POMT1, SIX4, DNAJC13, DYM, SMCR8, PIGB, KRTAP9-2, NHLRC2, PEX1, ACAD8, NOS1, NLRP5, MATCAP2, ZNF618, CR1L, ABCB9, ADGRL2, SMCHD1, DCAF1, MUC12,
NID2, RYR2, MED12, CPEB1, CFAP46, CLEC1A, ZFP64, CCT6B, PREX1, USP47, CNTF, NUP210, IFT122, QSOX1, DDB2, ICAM2, TAAR6, ZNF250, MAN2B1, LCA5, PDZRN4, PER3, USH1G, ZNF221, RTL9,
MICAL1, MGAM, MTHFD2, TEKT5, SGIP1, NCKAP1L, ANO10, GUCA2B, SLC8A3, RTN4RL1, SOS1, ZNF324B, ADGRF1, LAMA5, CDKN2A, CNGB1, NME4, RAB3C, BCAM, ARK2C, ADGRA2, DNAH7, WEE1, HNRNPH1, PPARGC1A,
SPOPL, H3C8, DAZAP1, DNAAF1, OR4X1, ACTA1, TRAK1, ZNHIT6, CFAP144, ADGRF4, DTNB, ADAMTS5, MIER3, AK9, TGM2, CHAMP1, UBE3C, TC2N, TCF3, CNGB3, SRMS, SPOCK3, SPIDR, CDKL3, DZIP3,
SUSD5, P3H1, CRNN, NBEAL2, CS, FZD3, PPM1D, KIR2DL3, CHD4, CRY2, PTPRE, GTF2IRD1, SPINT1, TRPM6, GABRA4, OTOGL, GRAMD1B, ZNF665, CTR9, TTN, CASKIN2, FBXW7, PI15, PLEK2, DLX3,
PRRC2C, MYO9A, OR5B17, TTC21B, TMX3, MYCT1, H1-5, HEATR5B, ZSWIM4, PLXNA2, PCDHB4, DPAGT1, RANBP2, SPTA1, ZNF568, FRG1BP, TMEM116, FAT3, NFKB1, TERF2, ERBIN, SMC3, SPECC1L, PTPN2, TRAPPC4,
UGP2, ATL1, GPR162, GRID2IP, MAP3K11, SEC14L5, MEGF9, GCAT, SCG2, CCR10, SAXO2, RPE65, KIR3DL3, RPAP3, PES1, FOXE3, RASD1, ALMS1, OR2G2, ZNF234, ARFGEF1, KCNN3, RPS6KA6, IGDCC4, DPCD,
RBM12B, NSD1, PSD4, SLC44A5, TBCD, TASP1, SLC26A9, PIK3AP1, MIOS, PCBP4, NOP53, TMEM237, KLB, OR10H4, RIC1, APBA3, UGT2A3, MED23, TMEM63C, NAMPT, LMOD3, HMCN1, ZNF43, AKAP3, DKK3,
PRTFDC1, GPN1, NES, MRPS10, INPPL1, HMG20B, PCDHA4, WDR33, DRAP1, ATR, ADH4, ESD, SCAPER, GPR45, GPR179, BNIP2, TXNRD2, CCDC60, BSG, NEO1, SIRAL1, TEAD2, COL21A1, ZNF697, NCF2,
LRP4, RPS6KB2, EWSR1, SLC22A15, HYAL3, TMEM132C, BICD2, GNB4, TRIM46, FCRL3, GLYAT, SLC25A26, TCP10L2, FARP2, LANCL1, SEMA6A, NECTIN4, KMT2C, POP1, YIPF1, MARCHF6, H2BC9, UBR2, CCDC141, FLRT2,
NEB, DNAH17, RIMS1, LGALS3BP, DENND10, SLC13A1, CPXM2, BICD1, KIF14, PLEKHG3, SMOX, SPDYE1, PLK2, GNB3, ACBD4, MYB, TSGA10, PPP2R1A, SLC25A12, SMURF2, UTP14A, SDCCAG8, KAT6A, RAD9A, FOCAD,
PDE4DIP, EDNRB, IFT140, LYZL6, KIF4B, CLSTN2, ASNSD1, FCGBP, TTF1, FES, ATXN2, CRLF3, RTBDN, SHANK2, SPHKAP, PDZD2, BRWD1, RABGAP1L, GATAD2A, SPRED2, HPS3, IRF2BP2, VWF, ANGPT1, TCEANC,
KIF1C, UNCX, GALNT1, ATP2C2, CALB1, ITGAL, RLF, GABRG1, CFAP52, ITPR1, PXDN, LPCAT2, CPD, MIA3, ZNF48, NUP107, PLCB1, PROP1, SMG8, WASHC5, FAM81A, FRK, LRIG2, MUC6, CHN2,
ELF2, CARMIL2, SHQ1, BCAT1, SQLE, MAEL, DDX60L, PARP2, FOXJ3, MKI67, SKOR1, WDR6, EIF4ENIF1, LDB3, EXOSC10, IFIT1B, ABCC9, SEMA5B, FAM20C, SYNE1, LCE1A, TBXT, CRTAC1, MYCBP2, CNOT12,
VPS13B, MAP1S, UNC80, CLRN3, ILF2, ACIN1, LRRTM4, NPR1, HLA-DQA1, REV3L, SNTB1, OTUD6A, EPHA4, GSTO1, OR13F1, LRRCC1, DYTN, ZC3H12A, GUK1, WDR64, WDR62, DLG2, EXD3, ZNF536, LGR4,
IRS4, BRSK1, MYF6, CNTN2, LRRC45, ANAPC2, L1CAM, YY1AP1, NPEPPS, ADAM7, FNBP1, H2BC15, CHCHD3, SLC32A1, DOCK9, CARD6, TIMMDC1, SYT8, PRDM9, KIF12, AMOTL1, GBGT1, SSRP1, ARID4B, NUCB1,
FCER1A, DPEP2, FRMD5, ADGRB3, MSH4, PDE7A, ZNF808, MEI1, SUN1, USHBP1, ATP2B4, USP42, SORL1, SEPHS1, DRD1, TTC9C, PLXNC1, DCAF6, ZSCAN18, GALNT7, KCNK1, ANO7, KLHDC8A, SEMA4G, FOXK1,
FBN3, DNAH1, SLC12A3, PKN3, NKX6-1, INSR, SCT, COX20, SNW1, AHNAK2, TRIM31, MOV10, ITGB8, NAP1L6P, CNOT1, PREX2, TP53BP2, TNXB, CEP57, RGL1, CLSTN1, AFDN, INTS12, MEIS1, OR6K2,
FCHSD1, CADPS2, MOCOS, ROCK2, TRIP10, PARVB, MIB1, MFSD6L, PRB1, CEP170B, SEMA5A, LARS2, TJP1, GPR155, HIBCH, FBF1
